# Vandetanib CTD 00004046

Organism: Homo sapiens
Source: Enrichr library DSigDB
Set type: genes related to a drug: targets, kinase assay hits, perturbation signatures and literature links
Resource: http://tanlab.ucdenver.edu/DSigDB/DSigDBv1.0/

Genes (35):
- ADM (adrenomedullin)
- ANGPTL4 (angiopoietin like 4)
- BNIP3L (BCL2 interacting protein 3 like)
- CALB1 (calbindin 1)
- COL4A3 (collagen type IV alpha 3 chain)
- DUSP1 (dual specificity phosphatase 1)
- EGFR (epidermal growth factor receptor)
- ENO2 (enolase 2)
- FAM13A (family with sequence similarity 13 member A)
- GMNN (geminin DNA replication inhibitor)
- H1-2 (H1.2 linker histone, cluster member)
- HILPDA (hypoxia inducible lipid droplet associated)
- HTT (huntingtin)
- IGFBP1 (insulin like growth factor binding protein 1)
- IGFBP3 (insulin like growth factor binding protein 3)
- INSIG1 (insulin induced gene 1)
- INSIG2 (insulin induced gene 2)
- KDM3A (lysine demethylase 3A)
- MSH3 (mutS homolog 3)
- MTOR (mechanistic target of rapamycin kinase)
- MUC1 (mucin 1, cell surface associated)
- NDRG1 (N-myc downstream regulated 1)
- PGK1 (phosphoglycerate kinase 1)
- PLOD2 (procollagen-lysine,2-oxoglutarate 5-dioxygenase 2)
- PRSS2 (serine protease 2)
- PTMA (prothymosin alpha)
- RET (ret proto-oncogene)
- RIPK2 (receptor interacting serine/threonine kinase 2)
- SCD (stearoyl-CoA desaturase)
- SLC2A14 (solute carrier family 2 member 14)
- SLC2A3 (solute carrier family 2 member 3)
- SOX17 (SRY-box transcription factor 17)
- TDP1 (tyrosyl-DNA phosphodiesterase 1)
- TSC22D3 (TSC22 domain family member 3)
- YES1 (YES proto-oncogene 1, Src family tyrosine kinase)
